ommatidial rotation (GO:0016318)
Drosophila melanogaster, FlyEnrichr library GO Biological Process GeneRIF Predicted zscore

Set type: genes predicted for the term from their co-expression with genes already linked to it

Genes (98):
ogre, CtBP, Cirl, Zyx, rst, trn, Sxl, hid, esn, Rbfox1, so, ab, Ten-a, heph, Inx3, dally, B-H1, fj, Dlish, uif, Psi, Eip75B, Wnt5, EcR, mid,
comm, AGO1, fng, PlexB, wnd, tkv, Fas3, Nrg, en, br, TBPH, salm, Eph, drl, gogo, vari, nkd, dlp, Dll, Inx2, ds, fra, brat, noc, Toll-7,
jing, ptc, hth, DCP2, TfAP-2, robo2, wg, emc, grh, sas, sinu, knk, grn, Sema1a, stan, Ser, Egfr, Tollo, rols, ec, chn, sano, sd, tara, 18w,
kkv, ed, ft, bowl, Gli, Nrx-IV, Sema2b, fz2, Cad96Ca, ewg, hh, elav, hbs, ihog, N, exd, gukh, mirr, ci, dac, shg, Cad99C, toy
